# mRNA N6-methyladenosine dioxygenase activity

Organism: Gallus gallus
Source: Gene Ontology annotations
Aspect: molecular function
Evidence codes: IBA biological aspect of ancestor; IEA electronic annotation

Catalysis of the oxidative demethylation of N6-methyladenosine RNA, with concomitant decarboxylation of 2-oxoglutarate and releases oxidized methyl group on N6-methyladenosine as formaldehyde.

Genes annotated directly (4):
- ALKBH5 (alkB, alkylation repair homolog 5 (E. coli)): enables, IEA; IBA
- METTL4 (methyltransferase like 4): contributes to, IEA
- FTO (FTO, alpha-ketoglutarate dependent dioxygenase): enables, IEA; IBA
- METTL3 (methyltransferase like 3): contributes to, IEA

Identifier: GO:1990931
Synonyms: mRNA N(6)-methyladenine demethylase; mRNA N(6)-methyladenosine dioxygenase activity
Parent terms: is a oxidative RNA demethylase activity
